Organism: Sus scrofa
Source: Gene Ontology annotations
Aspect: cellular component
Evidence codes: IBA biological aspect of ancestor; IEA electronic annotation

Genes annotated directly (3):
- SLC32A1 (solute carrier family 32 member 1): is active in, IBA | located in, IEA
- PIP4K2A (phosphatidylinositol-5-phosphate 4-kinase type 2 alpha): is active in, IEA
- SCRG1 (stimulator of chondrogenesis 1): is active in, IBA | located in, IEA

Genes annotated directly: located in, IEA (7):
BSN, FLRT1, GAD1, MACO1, MOB2, PTPN9, SYP

Further genes annotated to more specific terms (48):
CPLX4 KCNC2 KCNA1 SLC1A1 NTRK2 CPLX3 SLC8A3 CPLX2 TSPOAP1 SLC18A1 RAB5A SLC18A3 MICAL1 SLC9A6 CPLX1 ACTB ITSN1 LRRK2 KCNC4 PRKCG ACTG1 SLC18A2 SNCG NAPA KCNA6
RAB3A PRSS12 SNCA AAK1 SCGN OPHN1 TPBG UNC13A AP1S1 NAPB PRRT2 TANC1 KCNC1 KCNC3 UNC13C TNN ROR1 AP3D1 SLC4A10 NTS NPFF CALB2 SLC6A3

GO term: neuron projection terminus
The specialized, terminal region of a neuron projection such as an axon or a dendrite.
Identifier: GO:0044306
Synonyms: neuron projection terminal; neuron terminal specialization
Parent terms: is a cellular anatomical structure; part of neuron projection
Child terms with annotated genes: axon terminus (51)
